Phenotype: abnormal interleukin-1 beta secretion
Species: Mus musculus
Database: Mouse Genome Informatics, Mammalian Phenotype annotations of single-gene genotypes
Description: anomaly in the production or release of an interleukin-1 subtype that is synthesized as an inactive membrane-bound pro-protein on monocytes, macrophages and other cells; proteolytic processing of the precursor form by caspase 1 results in release of the active form of interleukin-1beta from the membrane
Identifier: MP:0008656
Synonyms: abnormal catabloin secretion; abnormal IL-1 beta secretion; abnormal IL-1b secretion; abnormal Il1b secretion
Parent terms: is a abnormal interleukin-1 secretion
Child terms with annotated genes: increased interleukin-1 beta secretion (47); decreased interleukin-1 beta secretion (49)

Genes whose perturbation gives this phenotype (5):
- Birc3 (baculoviral IAP repeat-containing 3): Birc3<tm1Rgk>/Birc3<tm1Rgk> PMID:16382159
- Gpr65 (G-protein coupled receptor 65): Gpr65<Tn(sb-lacZ,GFP)T1.88Jtak>/Gpr65<Tn(sb-lacZ,GFP)T1.88Jtak> PMID:24447140
- Nfkbib (nuclear factor of kappa light polypeptide gene enhancer in B cells inhibitor, beta): Nfkbib<tm1.2Rsch>/Nfkbib<tm1.2Rsch> PMID:20975042
- Nlrp3 (NLR family, pyrin domain containing 3): Nlrp3<m2Btlr>/?; Nlrp3<m3Btlr>/?
- Pgam5 (phosphoglycerate mutase family member 5): Pgam5<tm1d(EUCOMM)Wtsi>/Pgam5<tm1d(EUCOMM)Wtsi> PMID:26582950

Further genes annotated to more specific terms (93):
Abhd16a, Acss2, Aim2, Atg16l1, Atm, B3gnt2, Blk, Bpifa1, C9, Casp12, Casp4, Ccl2, Ccr4, Ccr5, Cd200r1, Cd209b, Cd300lf, Cd44, Clec4n, Ddx46, Dpp3, Drd2, Dusp1, Fcer1g, Gbp5,
Gfi1, Gnai2, Grn, Gsdmd, Ifi44, Ifnb1, Il17b, Il19, Il1a, Il1b, Il25, Il33, Lacc1, Ly96, Map3k8, Map4k1, Mapk3, Mapkapk2, Mbtps1, Mefv, Mir146, Mmp7, Ms4a7, Mtdh, Muc2,
Mus81, Myd88, Naip5, Naipc, Ncoa3, Nek7, Nfkb1, Nlrc4, Nlrp1a, Nlrp1b, Nlrx1, Nod2, Nox4, Nucb2, P2rx7, Pcsk1, Peli2, Pi4ka, Pik3cg, Pilrb1, Pink1, Ptgdr, Pycard, Serpinb1a, Sh3yl1,
Slc15a4, Slc37a2, Slfn8, Socs2, Spink7, Sstr4, Stat1, Tax1bp1, Ticam2, Tlr2, Tlr4, Tlr5, Tnfaip8, Tnfaip8l2, Usp13, Vsig4, Yod1, Zc3h12a
